# GOBP_ANTIGEN_RECEPTOR_MEDIATED_SIGNALING_PATHWAY

Organism: Homo sapiens
Source: MSigDB 2026.2.Hs, GO biological process

antigen receptor-mediated signaling pathway

Members (206):
SLC39A6 INPP5D NFATC2 LYN TESPA1 SPPL3 LIME1 IKBKB GCSAM LAG3 BLNK BTNL9 TXK EIF2B4 CD226 PLCG1 PIK3CD BTN3A1 LCK HHLA2 CTLA4 BLK BAX KHDRBS1 RC3H1
PDCD1LG2 BTNL8 CD28 MAP3K7 KCNN4 LILRB4 IGHG3 KLHL6 CD22 NFKBIZ PRKD2 BCAR1 IGLC1 TRDC NFKBIA THEMIS2 PTPN6 BCL10 STAP1 IGHA2 IKBKG UBR2 CD79A SOS1 PTPN2
THY1 IGLC7 MOG PRKCB BMX CD38 CLEC2D VTCN1 TRBC1 BTK MALT1 FCHO1 BTN2A1 IGHG4 BANK1 FYN ZC3H12A IGHD CLEC2A LAT PTPN22 VAV3 FOXP1 WNK1 LAX1
SPG21 NCK1 CD5 MIR19A DENND1B GPS2 FCGR2B CD19 CD8B BTN3A2 CD4 CLEC2B LCP2 SLA2 PDCD1 NFKB1 TEC ICOSLG BTNL10P MIR18A THEMIS RAB29 TRGC2 NCKAP1L HLA-DQB1
CARD11 DGKZ TNFRSF21 BTN2A3P CD79B RBCK1 DUSP22 CD276 CD3G IGLC3 NECTIN2 TRBC2 BTRC EZR ERMAP FYB1 CCR7 CD86 LAPTM5 ZNF683 EIF2B2 CBL CD3E STOML2 HLA-DPB1
FYB2 MS4A1 TRAC EIF2B1 EIF2B5 PLEKHA1 PTPN11 FCRL3 CD300A CD3D CEACAM1 CD160 NFKBID RFTN1 PTPRJ BCL2 RC3H2 MEF2C PVRIG PHPT1 HLA-DRB3 IGHG1 SYK RIPK2 ITPRIPL1
CSK IGHA1 PLCG2 IGHM TRAT1 PDE4D GATA3 IGHE IGHG2 GRB2 PRAM1 HLA-A CD80 CD274 MNDA ZAP70 PIK3CA IGKC TRGC1 ITK PRNP SIVA1 HLA-DRB1 CBLB DUSP3
BTN2A2 MIR34A EIF2B3 LAT2 CD8A PRKCH FCMR TAOK3 RNF31 PDE4B PTPRC FGL1 TRAF6 BTN1A1 CD81 UBE2N BTNL2 BTNL3 SH2B2 LGALS3 SH2D1A GCSAML IGLC6 SKAP1 NFAM1
GBP1 UBASH3A CD247 BTN3A3 CD72 LPXN

Exact source: GO:0050851
